Gene list: Cyproheptadine
Species: Homo sapiens
Database: Harmonizome dataset DrugBank Drug Targets
Description: The product resulting from the formal oxidative coupling of position 5 of 5H-dibenzo[a,d]cycloheptene with position 4 of 1-methylpiperidine resulting in the formation of a double bond between the two fragments. It is a sedating antihistamine with antimuscarinic and calcium-channel blocking actions. It is used (particularly as the hydrochloride sesquihydrate) for the relief of allergic conditions including rhinitis, conjunctivitis due to inhalant allergens and foods, urticaria and angioedema, and in pruritic skin disorders. Unlike other antihistamines, it is also a seratonin receptor antagonist, making it useful in conditions such as vascular headache and anorexia. (Chemical Entities of Biological Interest Ontology, CHEBI_4046)
Link: http://www.drugbank.ca/drugs/DB00434
Set type: drug
Association: protein-drug associations by manual literature curation
Measurement: association by literature curation

Genes (7):
HTR2C CHRM2 CHRM1 HTR2A HRH1 CHRM3 UGT1A3
